# D-xylose metabolic process

Organism: Aspergillus nidulans FGSC A4
Source: Gene Ontology annotations
Aspect: biological process
Evidence codes: IEA electronic annotation

The chemical reactions and pathways involving D-xylose, a naturally occurring plant polysaccharide.

Genes annotated directly (1):
- xkiA: involved in, IEA

Further genes annotated to more specific terms (4):
xyrA, ANIA_05123, ANIA_00036, gcy1

Identifier: GO:0042732
Synonyms: D-xylose metabolism
Parent terms: is a pentose metabolic process
Child terms with annotated genes: D-xylose catabolic process (4)
